# 5'-deoxyribose-5-phosphate lyase activity

Organism: Escherichia coli K-12
Source: Gene Ontology annotations
Aspect: molecular function
Evidence codes: IDA direct assay

Catalysis of the reaction: a 5'-end 2'-deoxyribose-2'-deoxyribonucleotide-DNA = (2E,4S)-4-hydroxypenten-2-al-5-phosphate + a 5'-end 5'-phospho-2'-deoxyribonucleoside-DNA + H+.

Genes annotated directly (1):
- sbcB (exodeoxyribonuclease I): enables, IDA PMID:1329027

Identifier: GO:0051575
Synonyms: 5'-deoxyribose phosphate activity
Parent terms: is a carbon-oxygen lyase activity; is a catalytic activity, acting on DNA
